# ZFP41 (ZFP41 zinc finger protein)

Organism: Homo sapiens
Source: ChEA3 tissue library, endocrine glands
Content: genes co-expressed with the factor in samples of this tissue

Co-expressed genes (300):
ZBTB45P1, NT5C1B, AC068279.3, VXN, BMS1, RP11-307N16.6, FAM86C1P, FIGNL2, HCAR3, ZBTB45P2, HCAR2, KRTAP5-2, RNF26, NEURL4, SELENON, WI2-1896O14.1, MICE, RCN1, AC093724.2, GOLGA2P10, ANKRD18EP, ANKRD18B, PPP1R9B, ALX3, REP15,
FAM90A2P, XXBAC-BPG181B23.6, FKBP4, UNC119B, API5, AC027682.1, SEPTIN2, TMED6, JRK, DIPK1B, GPN1, ZCCHC18, AKTIP, NAA60, CHSY3, PTCHD3P1, MARCHF10, RP11-456N14.6, AC213203.1, MIPEP, CCDC183, CDRT15, FAM91A3P, PARG, ZNF512,
POLDIP2, CDYL2, CBR3, IQCH, LIAT1, NUS1, OVOL1, SMAD1, OS9, XX-CR54.1, CFAP47, C14orf93, RP11-204M4.2, ZNRF2P2, ULK4P1, RP11-27I1.4, RP11-903H12.5, VMA12, ERLEC1P1, GFER, RP11-392E22.5, ANG, MIPEPP3, OR2C3, SERTM2,
TSSK1B, AC010547.9, CREB1, MDC1, RP11-119D9.4, COCH, RP11-611O2.3, RP11-1223D19.1, AMMECR1L, PDXDC1, RP11-73B2.6, PDPK2P, ESRRAP2, STRIP1, LA16C-306E5.2, PCBP2, KLRA1P, TTC36, RNASE4, SCAMP1, DNMBP, CH17-472G23.1, HCG27, GPR162, YAP1,
RP11-894J14.5, KIAA0040, RGP1, TMC3, TSSK2, AC023908.1, GREP1, RPS21P4, PKD1L3, ZNF174, RP11-250H24.2, EFS, ENPP7P4, RP11-266K4.1, C20orf204, TRIOBP, RPSAP41, RPL23AP51, KCNJ13, RP3-465N24.5, RIPK4, PDPK1, NOL10, TBC1D14, ANKRD18A,
OR6E1P, AC007875.2, PRB3, PRDM4, RP11-58C22.1, RNF2P1, RP11-322E11.6, AC243790.1, SPOPL, C1QTNF9B, SH3BP1, CSPG4P10, C6orf47, AC005779.2, CFAP99, RP11-55J15.2, KRT18P34, RP11-141C7.5, RP11-795F19.5, RP11-77K12.5, ALG1L2, ZRANB1, FSIP1, AC098826.5, CYP4F25P,
C16orf46, ZNF705EP, DDN, PGBD4P3, ZNF705A, CTD-2547E10.6, AC090958.5, SORD2P, RP11-690I21.3, FAM236A, PDZK1P1, RP11-403P17.5, FBXL19, RP11-495P10.10, CCPG1, CDK3, EIF4ENIF1, ANO5, KRT89P, MMP12, DEFB109D, TEX21P, RP11-369J21.13, RP11-23J9.6, PFN1P6,
SVIL2P, PPP1R2, BMS1P3, RP11-141C7.2, MAFA, RP11-262H14.11, MAL2, RP11-303G3.6, RP11-343C2.7, GS1-259H13.13, RP5-905H7.10, NOMO2, LBX1, RP11-551L14.8, RP11-382B18.5, ARHGEF25, ANKRD20A2P, RP11-794P6.2, RP11-402G3.5, ANKRD62P1, HSFY2, CH17-478G19.2, ENPP7P3, ACMSD, TDH,
RPL23AP1, FBP2, PARP4P3, FAM187A, ASCL5, RP11-84A14.6, RP11-403F21.4, XXBAC-BPG32J3.20, PPP1R2B, ATE1OSP, H3-4, RNY4P13, RP5-937E21.8, DEFB109A, CATSPERZ, CXorf51B, MCHR2, RP11-403I13.4, CTD-2313N18.7, SAA2-SAA4, ATG101, GARIN4, ADAM7, BP-2171C21.2, PINK1,
MRPL35P3, NBPF5P, GUCY2C, RP1-172N19.1, RP11-50E11.2, XX-FW81066F1.2, CTD-2666L21.1, RP11-322N21.2, AC092835.2, RP11-402G3.3, UGT2B17, TP53TG3, CCDC179, CTD-2285G11.1, CALML3, SYNM, SLC30A5, SLC25A24P1, RP11-295P9.13, ZBTB32, BMS1P21, SMURF2P1, RP11-146B14.1, ZNF839, TRBV27,
DEFB109B, LILRA3, ENPP7P1, BBOF1, ANKRD18DP, C16orf82, BMS1P4, KIZ, CSPG4P5, AC096579.13, PFN1P4, RP11-104H15.12, AC018804.6, CLDN34, EEF2KMT, R3HDM2, MRPS31P4, MT1DP, DPYS, KCTD11, RP11-106M3.2, FAM91A1, RP11-249L12.1, FXYD6-FXYD2, OR10R2,
RP11-113D6.10, TP53TG3D, IFITM4P, LDC1P, PPP1R2P1, CAPN3, IFNAR2, PAIP2, RP11-553K23.2, TSLP, PFN1P3, AC108938.5, CDIPTOSP, GOLGA8O, RIPOR1, RP11-508N22.9, RBBP4P2, PLGLB2, SEC22B, TRGV2, CTTNBP2NL, SPINK7, RP11-89K11.1, AP002884.2, AC131097.4
